Curated Gene Ontology annotations of one organism
Evidence codes: ISS sequence or structural similarity

mitochondrial inner membrane (cellular component, GO:0005743)
- MT-CYB (Cytochrome b): located in, ISS

Organism: Galagoides demidoff
